breast carcinoma
Danio rerio, Alliance of Genome Resources disease annotations

A breast cancer that has material basis in abnormally proliferating cells derives from epithelial cells.

Identifier: DOID:3459
Synonyms: breast carcinomas; carcinoma of breast; human mammary carcinoma; human mammary carcinomas; mammary carcinoma
Parent terms: is a breast cancer; is a carcinoma
Child terms with annotated genes: breast lobular carcinoma (14); breast ductal carcinoma (83); breast adenocarcinoma (10); breast metaplastic carcinoma (1); Ehrlich tumor carcinoma (2); female breast carcinoma (1); sporadic breast cancer (6); breast carcinoma in situ (71)
Evidence codes: IEA electronic annotation

Associated genes (116):
- abce1 (ATP binding cassette subfamily E member 1): marker via orthology, IEA based on ABCE1 (Hsa)
- abcg2a (ATP-binding cassette, sub-family G (WHITE), member 2a): marker via orthology, IEA based on ABCG2 (Hsa)
- abcg2d (ATP binding cassette subfamily G member 2 (JR blood group)): marker via orthology, IEA based on ABCG2 (Hsa)
- acod1 (aconitate decarboxylase 1): marker via orthology, IEA based on ACOD1 (Hsa)
- adam28 (ADAM metallopeptidase domain 28): marker via orthology, IEA based on ADAM28 (Hsa)
- afdna (afadin, adherens junction formation factor a): marker via orthology, IEA based on AFDN (Hsa)
- amacr (alpha-methylacyl-CoA racemase): marker via orthology, IEA based on AMACR (Hsa)
- apcs (amyloid P component, serum): marker via orthology, IEA based on CRP (Hsa)
- apex1 (apurinic/apyrimidinic endodeoxyribonuclease 1): marker via orthology, IEA based on APEX1 (Hsa)
- atm (ATM serine/threonine kinase): marker via orthology, IEA based on ATM (Hsa)
- atp7b (ATPase copper transporting beta): marker via orthology, IEA based on ATP7B (Hsa)
- bcl2l1 (BCL2 like 1): marker via orthology, IEA based on BCL2L1 (Hsa)
- bcl2l10 (BCL2 like 10): marker via orthology, IEA based on BCL2L10 (Hsa)
- bin1b (bridging integrator 1b): implicated via orthology, IEA based on BIN1 (Hsa)
- brip1 (BRCA1 interacting DNA helicase 1): marker via orthology, IEA based on BRIP1 (Hsa)
- ca9 (carbonic anhydrase 9): marker via orthology, IEA based on CA9 (Hsa)
- cadm1a (cell adhesion molecule 1a): implicated via orthology, IEA based on CADM1 (Hsa)
- cadm1b (cell adhesion molecule 1b): implicated via orthology, IEA based on CADM1 (Hsa)
- casp3a (caspase 3, apoptosis-related cysteine peptidase a): marker via orthology, IEA based on CASP3 (Hsa)
- casp3b (caspase 3, apoptosis-related cysteine peptidase b): marker via orthology, IEA based on CASP3 (Hsa)
- cav1 (caveolin 1): implicated via orthology, IEA based on CAV1 (Hsa)
- cbx7a (chromobox 7a): marker via orthology, IEA based on CBX7 (Hsa)
- cbx7b (chromobox 7b): marker via orthology, IEA based on CBX7 (Hsa)
- cd59a (CD59 molecule (CD59 blood group) a): marker via orthology, IEA based on CD59 (Hsa)
- cd59b (CD59 molecule (CD59 blood group) b): marker via orthology, IEA based on CD59 (Hsa)
- cd82a (CD82 molecule a): marker via orthology, IEA based on CD82 (Hsa)
- cd82b (CD82 molecule b): marker via orthology, IEA based on CD82 (Hsa)
- cd9a (CD9 molecule a): marker via orthology, IEA based on CD9 (Hsa)
- cd9b (CD9 molecule b): marker via orthology, IEA based on CD9 (Hsa)
- cdc25b (cell division cycle 25B): marker via orthology, IEA based on CDC25B (Hsa)
- cdh13 (cadherin 13, H-cadherin (heart)): implicated via orthology, IEA based on CDH13 (Hsa)
- cdk4 (cyclin dependent kinase 4): implicated via orthology, IEA based on CDK4 (Hsa)
- crp3 (C-reactive protein 3): marker via orthology, IEA based on CRP (Hsa)
- crp4 (C-reactive protein 4): marker via orthology, IEA based on CRP (Hsa)
- crp5 (c-reactive protein, pentraxin-related 5): marker via orthology, IEA based on CRP (Hsa)
- crp6 (C-reactive protein 6): marker via orthology, IEA based on CRP (Hsa)
- crp7 (C-reactive protein 7): marker via orthology, IEA based on CRP (Hsa)
- ctcf (CCCTC-binding factor (zinc finger protein)): marker via orthology, IEA based on CTCF (Hsa)
- cxcl12a (C-X-C motif chemokine ligand 12a): implicated via orthology, IEA based on CXCL12 (Hsa)
- cxcl12b (C-X-C motif chemokine ligand 12b): implicated via orthology, IEA based on CXCL12 (Hsa)
- cyp24a1 (cytochrome P450 family 24 subfamily A member 1): marker via orthology, IEA based on CYP24A1 (Hsa)
- dcn (decorin): implicated via orthology, IEA based on DCN (Hsa)
- ddr1 (discoidin domain receptor tyrosine kinase 1): implicated via orthology, IEA based on DDR1 (Hsa)
- egfra (epidermal growth factor receptor a (erythroblastic leukemia viral (v-erb-b) oncogene homolog, avian)): marker via orthology, IEA based on EGFR (Hsa) | implicated via orthology, IEA based on EGFR (Hsa)
- egfrb (epidermal growth factor receptor b (erythroblastic leukemia viral (v-erb-b) oncogene homolog, avian)): implicated via orthology, IEA based on EGFR (Hsa) | marker via orthology, IEA based on EGFR (Hsa)
- eno2 (enolase 2): marker via orthology, IEA based on ENO2 (Hsa)
- ep300a (EP300 lysine acetyltransferase a): marker via orthology, IEA based on EP300 (Hsa)
- ep300b (EP300 lysine acetyltransferase b): marker via orthology, IEA based on EP300 (Hsa)
- esr1 (estrogen receptor 1): implicated via orthology, IEA based on ESR1 (Hsa) | marker via orthology, IEA based on ESR1 (Hsa)
- fas (Fas cell surface death receptor): marker via orthology, IEA based on FAS (Hsa)
- fbxo11a (F-box protein 11a): implicated via orthology, IEA based on FBXO11 (Hsa)
- fbxo11b (F-box protein 11b): implicated via orthology, IEA based on FBXO11 (Hsa)
- fgf2 (fibroblast growth factor 2): marker via orthology, IEA based on FGF2 (Hsa)
- fzd1 (frizzled class receptor 1): marker via orthology, IEA based on FZD1 (Hsa)
- fzd2 (frizzled class receptor 2): marker via orthology, IEA based on FZD2 (Hsa)
- hdac1 (histone deacetylase 1): marker via orthology, IEA based on HDAC1 (Hsa)
- igf2r (insulin like growth factor 2 receptor): marker via orthology, IEA based on IGF2R (Hsa)
- im:7151449 (im:7151449): marker via orthology, IEA based on CD46 (Hsa)
- irg1l (immunoresponsive gene 1, like): marker via orthology, IEA based on ACOD1 (Hsa)
- kdm6ba (lysine demethylase 6Ba): marker via orthology, IEA based on KDM6B (Hsa)
- kdm6bb (lysine demethylase 6B b): marker via orthology, IEA based on KDM6B (Hsa)
- kdr (kinase insert domain receptor (a type III receptor tyrosine kinase)): marker via orthology, IEA based on KDR (Hsa)
- kmt2d (lysine methyltransferase 2D): marker via orthology, IEA based on KMT2D (Hsa)
- ly97.2 (lymphocyte antigen 97, tandem duplicate 2): marker via orthology, IEA based on CD59 (Hsa)
- lzts1 (leucine zipper, putative tumor suppressor 1): marker via orthology, IEA based on LZTS1 (Hsa)
- mdc1 (mediator of DNA damage checkpoint 1): marker via orthology, IEA based on MDC1 (Hsa)
- mhc2d8.45b1 (major histocompatibility complex class II d8.45b1): implicated via orthology, IEA based on HLA-DRB1 (Hsa)
- mhc2dab (major histocompatibility complex class II DAB gene): implicated via orthology, IEA based on HLA-DRB1 (Hsa)
- mhc2dbb (major histocompatibility complex class II DBB gene): implicated via orthology, IEA based on HLA-DRB1 (Hsa)
- mhc2dcb (major histocompatibility complex class II DCB gene): implicated via orthology, IEA based on HLA-DRB1 (Hsa)
- mhc2dgb (major histocompatibility complex class II DGB gene): implicated via orthology, IEA based on HLA-DRB1 (Hsa)
- mmp14a (matrix metallopeptidase 14a (membrane-inserted)): marker via orthology, IEA based on MMP14 (Hsa)
- mmp14b (matrix metallopeptidase 14b (membrane-inserted)): marker via orthology, IEA based on MMP14 (Hsa)
- mre11a (MRE11 homolog A, double strand break repair nuclease): marker via orthology, IEA based on MRE11 (Hsa)
- msh2 (mutS homolog 2 (E. coli)): marker via orthology, IEA based on MSH2 (Hsa)
- msh6 (mutS homolog 6 (E. coli)): marker via orthology, IEA based on MSH6 (Hsa)
- mtus1a (microtubule associated tumor suppressor 1a): marker via orthology, IEA based on MTUS1 (Hsa)
- mtus1b (microtubule associated tumor suppressor 1b): marker via orthology, IEA based on MTUS1 (Hsa)
- ncoa1 (nuclear receptor coactivator 1): marker via orthology, IEA based on NCOA1 (Hsa)
- ncoa3 (nuclear receptor coactivator 3): marker via orthology, IEA based on NCOA3 (Hsa)
- nme2b.1 (NME/NM23 nucleoside diphosphate kinase 2b, tandem duplicate 1): marker via orthology, IEA based on NME1 (Hsa)
- parla (presenilin associated, rhomboid-like a): marker via orthology, IEA based on PARL (Hsa)
- parlb (presenilin associated, rhomboid-like b): marker via orthology, IEA based on PARL (Hsa)
- pdgfra (platelet-derived growth factor receptor, alpha polypeptide): marker via orthology, IEA based on PDGFRA (Hsa)
- pdgfrb (platelet-derived growth factor receptor, beta polypeptide): marker via orthology, IEA based on PDGFRB (Hsa)
- plcg1 (phospholipase C, gamma 1): marker via orthology, IEA based on PLCG1 (Hsa)
- plk1 (polo-like kinase 1 (Drosophila)): marker via orthology, IEA based on PLK1 (Hsa)
- plk3 (polo-like kinase 3 (Drosophila)): marker via orthology, IEA based on PLK3 (Hsa)
- prss60.3 (serine protease 60.3): marker via orthology, IEA based on PRSS8 (Hsa)
- psmb9a (proteasome 20S subunit beta 9a): marker via orthology, IEA based on Psmb9 (Rno)
- rhoaa (ras homolog gene family, member Aa): implicated via orthology, IEA based on RHOA (Hsa)
- rhoab (ras homolog gene family, member Ab): implicated via orthology, IEA based on RHOA (Hsa)
- rhoac (ras homolog gene family, member Ac): implicated via orthology, IEA based on RHOA (Hsa)
- rhocb (ras homolog family member Cb): implicated via orthology, IEA based on RHOA (Hsa)
- rrm2 (ribonucleotide reductase M2 polypeptide): marker via orthology, IEA based on RRM2 (Hsa)
- smad2 (SMAD family member 2): marker via orthology, IEA based on SMAD2 (Hsa)
- snw1 (SNW domain containing 1): marker via orthology, IEA based on SNW1 (Hsa)
- sox4a (SRY-box transcription factor 4a): marker via orthology, IEA based on SOX4 (Hsa)
- sox4b (SRY-box transcription factor 4b): marker via orthology, IEA based on SOX4 (Hsa)
- srd5a1 (steroid-5-alpha-reductase, alpha polypeptide 1 (3-oxo-5 alpha-steroid delta 4-dehydrogenase alpha 1)): marker via orthology, IEA based on SRD5A1 (Hsa)
- srd5a2a (steroid-5-alpha-reductase, alpha polypeptide 2a): marker via orthology, IEA based on SRD5A2 (Hsa)
- srd5a2b (steroid-5-alpha-reductase, alpha polypeptide 2b): marker via orthology, IEA based on SRD5A2 (Hsa)
- stat1a (signal transducer and activator of transcription 1a): implicated via orthology, IEA based on STAT1 (Hsa)
- stat1b (signal transducer and activator of transcription 1b): implicated via orthology, IEA based on STAT1 (Hsa)
- stk11 (serine/threonine kinase 11): marker via orthology, IEA based on STK11 (Hsa)
- tfr1a (transferrin receptor 1a): implicated via orthology, IEA based on TFRC (Hsa)
- tfr1b (transferrin receptor 1b): implicated via orthology, IEA based on TFRC (Hsa)
- thoc5 (THO complex 5): implicated via orthology, IEA based on THOC5 (Hsa)
- thrb (thyroid hormone receptor beta): implicated via orthology, IEA based on THRB (Hsa)
- twist1a (twist family bHLH transcription factor 1a): implicated via orthology, IEA based on TWIST1 (Hsa)
- twist1b (twist family bHLH transcription factor 1b): implicated via orthology, IEA based on TWIST1 (Hsa)
- vegfc (vascular endothelial growth factor c): implicated via orthology, IEA based on VEGFC (Hsa)
- wnt2 (wingless-type MMTV integration site family member 2): implicated via orthology, IEA based on WNT2 (Hsa)
- zfhx3a (zinc finger homeobox 3a): marker via orthology, IEA based on ZFHX3 (Hsa)
- zfhx3b (zinc finger homeobox 3b): marker via orthology, IEA based on ZFHX3 (Hsa)
- zgc:92313 (zgc:92313): marker via orthology, IEA based on PRSS8 (Hsa)

Further genes annotated to more specific terms (161):
abcb4, adgrb1a, adgrb1b, akt1, anxa1a, anxa1b, anxa1c, anxa1d, anxa2a, anxa2b, ar, areg, arpc2, aurka, bcar1, bcl2a, bcl2b, birc5a, birc5b, bnip3, brca2, brms1, bsg, casp6a, casp6b.1,
casp6b.2, cat, ccl35.1, ccl35.2, ccn6, ccnd1, ccnd2a, ccnd2b, ccnd3, ccne1, cd40, cd40lg, cd44a, cd44b, cdh1, cdkn1a, cdkn2, clu, crkl, csnk1e, ctnna1, ctnnb1, ctnnb2, cyp1b1, dlg1a,
dlg1b, ebag9, erbb2, erbb3a, erbb3b, erbb4a, erbb4b, ezh2, faslg, fgd1, fgfr2, fgfr3, fhit, flt1, fosl1a, fosl1b, foxc1a, foxc1b, hif1aa, hif1ab, hoxb13a, hoxb7a, hsd17b1, il13, inha,
jupa, jupb, kiss1, kita, kitb, ksr1a, ksr1b, map2k4a, map2k4b, met, mier3a, mier3b, mlh1, mmp13a.1, mmp13b, mmp2, mmp9, mthfr, mxi1, ncoa4, nefla, neflb, ntrk3a, ntrk3b, pak2a,
pak2b, pcna, pgr, phb1, plk4, prkcaa, prkcab, prkci, ptena, ptenb, ptges, ptgs2a, ptgs2b, ptk2aa, ptk2ab, rad50, rb1, rela, rictora, rictorb, rnasel2, rnasel3, runx3, si:ch73-383l1.1, si:dkey-30c15.12,
slco1d1, slco1e1, slco1f1, slco1f2, socs1a, socs1b, socs2, socs3a, socs3b, src, st14a, st14b, stat5a, stat5b, tert, timp2a, timp2b, timp4.1, timp4.2, timp4.3, tmbim6, tnfa, tnfb, tnfrsfa, top2a,
tp53, tp73, tymp, ubr5, vegfaa, vegfab, wif1, xiap, xrcc1, zgc:56622, zgc:73226
